PMC7471622-mmc4.xlsx-alpha Cell aging-Table S4 Lists Of Genes Up And Down Regulated In Alpha Cells With Aging FC Over 3 FDR 5 Only Genes With Reads In More Than 10 Of Cells
Homo sapiens, Enrichr library Rummagene signatures

Study: PMC7471622
Set type: gene sets mined from supplementary tables of open-access papers
Resource: https://rummagene.com/

Labelled up (315):
MTMR2 FAM53C YTHDF3 AKR1C4 PI4KB DEGS1 ZNG1C ZNG1A TSC22D1 SENP1 PTAR1 RTL8B REG3G PLA2G1B CD93 RPS23 MVD SPARC ENG ZNG1B COMTD1 AKIP1 TM9SF2 TRMT10B ELP6
POFUT4 BCAP29 ARL2BP P3H3 SGPL1 FAM168B NOMO3 TPM2 AHR SOX4 CPAP PM20D2 TAF1 MSN BPNT1 AEBP1 DNAJC2 ATG12 POLL KCNT2 TIAL1 THBS1 PRDM1 ZNF217 ZXDC
NEGR1 SNX11 PPP6R3 COQ4 CSAD G6PC2 SPRY2 MGLL GRN DHDDS PGGT1B MSTO1 MGRN1 NAGA CD9 RAB11FIP3 LAMA4 ARID3B LRRC37A HNF1B HAUS7 HS6ST2 VPS36 DHX40 BAD
ZFAND6 SPTAN1 MAGEL2 SCFD1 TRIM21 RTL8C UBE4A ZNG1F ARHGAP26 ADM NEMF CCN1 TSPAN1 PDE3B STC1 COL4A1 IRF3 SPPL2B AKR1C3 DMXL1 BRD4 TARS3 ARHGEF38 VAMP1 UBXN2A
UNC79 KBTBD11 SH3KBP1 TINAGL1 CPNE8 ETS2 AMOTL1 CCT6B DNAL4 CHL1 RUSC2 PPP4R3A TSPO TMEM150A FAM76A AKR1C1 MCAT NUCKS1 COL18A1 TMEM37 SFT2D3 HMGXB4 NOMO1 CFAP126 VPS52
RPEL1 SNRNP27 AKR1C2 LRRC37A3 TPM1 AGT JADE3 CABLES2 NFATC2IP LOXL2 IPO7 ITGA5 PPIL6 RNF207 BCL7C PLPP3 SERPING1 SMARCAD1 TOB2 SFRP2 SMPDL3A GNAT2 TRAPPC3 TEX261 RHCE
OGG1 TCIM SRP54 FZD4 EFEMP2 SFMBT1 MAFF CAV2 SENP3 CYB5D2 YPEL3 HNMT MTMR4 MGST1 PRKCA UBAC2 NUP58 FOSB TNK1 TRMT44 HPS6 ST3GAL6 REG1A MXD4 EVA1C
UBN2 PPP3CA RNF19A APOL2 SSH2 RRP15 ESYT2 ADARB1 MIS18A DNMBP NT5DC2 PIGV TMEM67 PDPR REG1B SELENOM MEGF8 RPE TRAF2 ETAA1 ZFAND5 TOM1 SULT4A1 TMEM175 SHPK
STBD1 ABCC9 DDAH1 NBR1 ZMAT1 INTS11 LRRC37B CCND2 NUDT16 ZSCAN20 PDLIM5 EHHADH ECE1 RECQL5 ARHGAP18 TFPI NEK8 GLUL PUSL1 SORD RHD EIF4G3 JAK1 DBN1 GRAMD2A
DIMT1 STAT6 DNAJC16 IFITM1 CCN2 USP46 KIAA0930 MAN1A1 IDH1 RMDN1 TAF1L SMARCD2 KLHDC3 ZNF518B APOL1 ANK3 ZBTB35 TIMP3 NFATC3 KCNJ3 EIF4G1 C1S EPSTI1 PTEN ZNF711
DEFB1 MYOF COQ2 COL4A2 MPHOSPH10 MED23 ADAMTS4 NSA2 FHIP2B IFT122 FLT1 RANBP2 CELSR2 NFKBIB LRRC37A2 IFITM3 ZC3H13 ZNF574 AMT TAF9B TM6SF1 PHC2 NOMO2 QDPR ANXA1
RTL8A PGAP3 NPAS4 ZDHHC13 IGFBP5 HDAC9 FBXO28 CACNA1C ZBTB2 ATXN10 TMEM214 LRRC61 APP NDUFS2 TGIF1 TMEM248 CEP76 RBMS1 COL15A1 CRNKL1 CALD1 DCAF13 TCEA1 NFKBIE RANBP3
RGS5 CEP170B BAMBI ATP9A SMU1 ZNG1E RUNX1 TRPC4AP BFAR SETD4 EDN1 PELI1 PLAU ACAT2 CFAP97
